Set: TG(22:5(4Z,7Z,10Z,13Z,16Z)/22:0/22:6(4Z,7Z,10Z,13Z,16Z,19Z))
Species: Homo sapiens
Database: Harmonizome dataset HMDB Metabolites of Enzymes
Link: http://www.hmdb.ca/metabolites/HMDB54955
Set type: metabolite
Association: protein-metabolite associations by manual literature curation
Measurement: association by literature curation

Genes (34):
APOA1, APOA4, APOA5, APOB, APOC3, APOE, CD36, CEL, CES1, CETP, CPT1A, CPT1B, CPT2, DGAT1, DGAT2, LIPA, LIPC, LIPE, LIPF, LIPG, LPL, MGLL, MOGAT1, MOGAT2, MOGAT3,
MTTP, P4HB, PLB1, PNLIP, PNLIPRP1, PNLIPRP2, PNPLA3, PNPLA4, SLC27A1
